PMC2939720__F1
Homo sapiens, Harmonizome dataset PFOCR Pathway Figure Associations 2023

Viral hijacking of the host ubiquitin system to evade interferon responses (Pathway Figure Optical Character Recognition, )

Study: PMC2939720
Link: https://pfocr.wikipathways.org/figures/PMC2939720__F1.html
Set type: pathway

Genes (19):
IRF9, IFNAR1, BST2, STAT2, TRAF3, TRAF6, TANK, IRF3, JAK1, TLR9, ISG15, IRF7, TLR7, STAT1, IFNAR2, TBK1, TLR3, TYK2, MYD88
